Organism: Homo sapiens
Source: Harmonizome dataset CTD Gene-Chemical Interactions
Set type: chemical
Association: gene-chemical associations by manual literature curation
Measurement: association by literature curation

Genes (8):
CYP1A1, CYP1A2, CYP2C19, CYP2C8, CYP2D6, CYP3A4, FMO3, MAOA

Gene set: almotriptan
Link: http://ctdbase.org/detail.go?type=chem&acc=C409045
